# urate biosynthetic process

Organism: Bos taurus
Source: Gene Ontology annotations
Aspect: biological process
Evidence codes: IEA electronic annotation

The chemical reactions and pathways resulting in the formation of urate, the anion of uric acid, 2,6,8-trioxypurine.

Genes annotated directly (1):
- PRPS1 (phosphoribosyl pyrophosphate synthetase 1): involved in, IEA

Identifier: GO:0034418
Synonyms: urate biosynthesis; urate formation; urate synthesis; uric acid biosynthetic process
Parent terms: is a small molecule biosynthetic process; is a urate metabolic process; is a purine-containing compound biosynthetic process
